# lamellipodium membrane

Organism: Homo sapiens
Source: Gene Ontology annotations
Aspect: cellular component
Evidence codes: IDA direct assay; IEA electronic annotation

The portion of the plasma membrane surrounding a lamellipodium.

Genes annotated directly (10):
- ANTXR1 (ANTXR cell adhesion molecule 1): located in, IDA PMID:16762926; IEA
- APC2 (APC regulator of Wnt signaling pathway 2): located in, IDA PMID:11691822
- CD44 (CD44 molecule (IN blood group)): located in, IDA PMID:20962267
- ITGAV (integrin subunit alpha V): located in, IDA (existence overlaps mitotic cell cycle) PMID:25063885
- ITGB3 (integrin subunit beta 3): located in, IDA (existence overlaps mitotic cell cycle) PMID:25063885; IEA
- PDPN (podoplanin): located in, IDA PMID:20962267; IEA
- RAB40B (RAB40B, member RAS oncogene family): located in, IDA PMID:35293963; IEA
- RAP2A (RAP2A, member of RAS oncogene family): located in, IDA PMID:35293963; IEA
- SLC39A6 (solute carrier family 39 member 6): located in, IDA PMID:12839489; IEA
- SYNE2 (spectrin repeat containing nuclear envelope protein 2): located in, IDA PMID:15671068

Genes annotated directly: located in, IEA (14):
- CFL1 (cofilin 1)
- CSPG4 (chondroitin sulfate proteoglycan 4)
- DOCK8 (dedicator of cytokinesis 8)
- DPP4 (dipeptidyl peptidase 4)
- EPHA2 (EPH receptor A2)
- FAP (fibroblast activation protein alpha)
- FERMT2 (FERM domain containing kindlin 2)
- KCNA2 (potassium voltage-gated channel subfamily A member 2)
- NCKAP1 (NCK associated protein 1)
- PDXP (pyridoxal phosphatase)
- PIEZO1 (piezo type mechanosensitive ion channel component 1 (Er blood group))
- PLEK2 (pleckstrin 2)
- PLXND1 (plexin D1)
- VASP (vasodilator stimulated phosphoprotein)

Identifier: GO:0031258
Parent terms: is a cell projection membrane; is a leading edge membrane; part of lamellipodium
